Organism: Homo sapiens
Source: Harmonizome dataset TISSUES Text-mining Tissue Protein Expression Evidence Scores
Set type: tissue
Association: protein-tissue associations from automated text-mining of biomedical literature
Measurement: association by text-mining

Genes (261):
CD34, MYADM, CD19, FLT3, ZC3H13, EPOR, PAX5, SPI1, EPO, DNTT, RAG1, EBF1, CD38, PAX2, HLF, CD4, HOXB4, DOCK2, FOXN1, PBX1, CD7, LMO2, DOCK5, EFNA5, THY1,
BST1, HBG2, DYRK3, TRIM5, FER, DLL1, LHX9, KRTAP1-3, KRTAP1-1, JAK2, CD22, IL3, DOCK1, GCM2, FUT1, MS4A1, H1-5, CD5, NPTN, TCF3, CD44, KITLG, IKZF1, KLF1, SPIB,
PTPRC, ACACB, GPHRB, DLX1, TFRC, ZNF317, ARRDC1, GAB2, HLA-DPB1, LHX2, PREB, GNG10, CD9, IL7, TAL1, CD72, WBP4, PILRB, SCARB2, IGLV7-43, GFI1, CSF1R, HOXA10, CD36, ADGRF1,
RIPK4, CRKL, LHX3, HOXD9, PBLD, RPS14, RPS19, SCARB1, SLC3A2, SLC52A2, CLEC4C, GATA2, IGF1, CCL25, BANF1, CENPV, ALAS1, EFNB1, HOXA9, SPTB, FNBP4, CD3D, HBE1, PRPF18, PRMT5,
LTBR, RIPK1, HDAC3, CD33, GNL3, EPHB2, PEBP1, DHDH, THPO, RAP2C, MPL, NFE2, EBAG9, BCL2L1, DOK1, SHMT2, TF, FLVCR1, HOXB6, PUS1, CCR7, TACC3, CSF2, CCR9, GPHRA,
ALAS2, EPHB3, MEF2C, CD2, BMS1, FMNL3, CREM, PAK1, KLRA1P, GPR45, LYAR, HMBS, FTL, HBB, STAM2, MAEA, FTH1, GRID2IP, NOTCH1, E2F8, DAAM2, EFNB2, CSF3, IL9R, GRB2,
SLC6A7, FNBP1, HBS1L, ID2, DUSP12, UROS, TNF, ABCB7, AKT1, XK, TACC2, SLC4A1, GYPA, FMNL2, PRAMEF9, FLI1, FMNL1, HAMP, PTPN6, HIPK3, STN1, PTGER1, DAPK2, JAK1, TAL2,
B3GAT1, FHOD1, PTPN9, ING2, TACC1, DIAPH2, RARS1, SH2D2A, DIAPH1, SRPK1, PDE7B, RPA2, RAP2A, DUSP8, TFG, RANBP1, KEL, FMN2, EPRS1, PTPN11, RETREG1, DIAPH3, DAAM1, ING3, IL1A,
WDR5, A1BG, DDOST, E2F6, EIF2AK1, PGK1, GFI1B, GNA15, FGF21, G3BP1, GNA11, IL6, ITGA2B, YWHAH, GPAM, SRC, FECH, TLX1, MYB, PIGA, CD93, HOXC6, HOXB2, SLC39A8, CDC25A,
CNTN5, INS, RYK, CISH, SOCS2, E2F5, GTF2I, SLC17A5, SLC11A2, CSK, H3-7, STAT5A, GYPC, SKI, THRA, H3-3B, H3-3A, SHC1, TACSTD2, TNFRSF1A, SOCS3, STAT3, NFYA, GATA1, ERVW-1,
DEK, DYNC1I2, BCL11A, IL11, CREBBP, RAP1B, RAE1, PRMT1, SETD2, HIF1A, SPRY2

Set: lymphoid progenitor cell
One of the two stem cells derived from hematopoietic stem cells, the other being the myeloid progenitor cell. Derived from these myeloid progenitor cells are the erythroid progenitor cells and the myeloid cells. (BRENDA Tissue and Enzyme Source Ontology, BTO_0004731)
